Gene list: TG(16:0/22:1(13Z)/20:3n6)
Species: Homo sapiens
Database: Harmonizome dataset HMDB Metabolites of Enzymes
Link: http://www.hmdb.ca/metabolites/HMDB44209
Set type: metabolite
Association: protein-metabolite associations by manual literature curation
Measurement: association by literature curation

Genes (34):
- APOA1 (apolipoprotein A1)
- APOA4 (apolipoprotein A4)
- APOA5 (apolipoprotein A5)
- APOB (apolipoprotein B)
- APOC3 (apolipoprotein C3)
- APOE (apolipoprotein E)
- CD36 (CD36 molecule (CD36 blood group))
- CEL (carboxyl ester lipase)
- CES1 (carboxylesterase 1)
- CETP (cholesteryl ester transfer protein)
- CPT1A (carnitine palmitoyltransferase 1A)
- CPT1B (carnitine palmitoyltransferase 1B)
- CPT2 (carnitine palmitoyltransferase 2)
- DGAT1 (diacylglycerol O-acyltransferase 1)
- DGAT2 (diacylglycerol O-acyltransferase 2)
- LIPA (lipase A, lysosomal acid type)
- LIPC (lipase C, hepatic type)
- LIPE (lipase E, hormone sensitive type)
- LIPF (lipase F, gastric type)
- LIPG (lipase G, endothelial type)
- LPL (lipoprotein lipase)
- MGLL (monoglyceride lipase)
- MOGAT1 (monoacylglycerol O-acyltransferase 1)
- MOGAT2 (monoacylglycerol O-acyltransferase 2)
- MOGAT3 (monoacylglycerol O-acyltransferase 3)
- MTTP (microsomal triglyceride transfer protein)
- P4HB (prolyl 4-hydroxylase subunit beta)
- PLB1 (phospholipase B1)
- PNLIP (pancreatic lipase)
- PNLIPRP1 (pancreatic lipase related protein 1)
- PNLIPRP2 (pancreatic lipase related protein 2 (gene/pseudogene))
- PNPLA3 (patatin like domain 3, 1-acylglycerol-3-phosphate O-acyltransferase)
- PNPLA4 (patatin like domain 4, phospholipase and triacylglycerol lipase)
- SLC27A1 (solute carrier family 27 member 1)
